Compounds and their targets, DGIdb
Organism: Homo sapiens

[3H]D[CHA4]AVP: AVPR1B (agonist; GuideToPharmacology)
D[D-PHE2]AVP: AVPR1B (agonist; GuideToPharmacology); AVPR2 (agonist; GuideToPharmacology); AVPR1A (agonist; GuideToPharmacology)
TERLIPRESSIN: AVPR1B (binder; ChEMBL, TEND, TdgClinicalTrial); AVPR2 (binder; ChEMBL, TEND, TdgClinicalTrial); AVPR1A (binder; ChEMBL, TEND, TTD, TdgClinicalTrial)
[3H]NELIVAPTAN: AVPR1B (inhibitor; GuideToPharmacology)
YM 218: AVPR1B (inhibitor; GuideToPharmacology); AVPR2 (inhibitor; GuideToPharmacology); AVPR1A (inhibitor; GuideToPharmacology)
D(CH2)5[D-ILE2,ILE4,ALA-NH2]AVP: AVPR1B (inhibitor; GuideToPharmacology); AVPR2 (inhibitor; GuideToPharmacology); AVPR1A (inhibitor; GuideToPharmacology)
TETRA-IODOPHENOLPHTHALEIN: AVPR2 (DTC)
[3H]DESGLY-NH2[D-ILE2,ILE4]VP: AVPR2 (GuideToPharmacology)
ASP-7035: AVPR2 (TTD)
FEDOVAPAGON: AVPR2 (TTD)
SPD-556: AVPR2 (TTD)
M0002: AVPR2 (TdgClinicalTrial)
SOU-003: AVPR2 (TdgClinicalTrial)
VA106483: AVPR2 (TdgClinicalTrial)
LYPRESSIN: AVPR2 (agonist; ChEMBL); AVPR1B (agonist; ChEMBL); AVPR1A (agonist; ChEMBL)
D[VAL4,DARG8]VP: AVPR2 (agonist; GuideToPharmacology)
[3H]DDAVP: AVPR2 (agonist; GuideToPharmacology)
DAVP: AVPR2 (agonist; GuideToPharmacology)
VNA932: AVPR2 (agonist; GuideToPharmacology)
D[D-PAL2]AVP: AVPR2 (agonist; GuideToPharmacology); AVPR1A (inhibitor; GuideToPharmacology); AVPR1B (agonist; GuideToPharmacology)
OPC-51803: AVPR2 (agonist; GuideToPharmacology, TdgClinicalTrial); AVPR1A (agonist; GuideToPharmacology)
PECAVAPTAN: AVPR2 (inhibitor; ChEMBL); AVPR1A (inhibitor; ChEMBL)
TOLVAPTAN: AVPR2 (inhibitor; ChEMBL, GuideToPharmacology, TEND, TTD, TdgClinicalTrial); AVPR1A (inhibitor; GuideToPharmacology); AR (DTC)
SATAVAPTAN: AVPR2 (inhibitor; ChEMBL, GuideToPharmacology, TTD); AVPR1B (inhibitor; GuideToPharmacology); AVPR1A (inhibitor; GuideToPharmacology)
SKF-105494: AVPR2 (inhibitor; GuideToPharmacology)
D(CH2)5[D-ILE2,VAL4,TYR-NH29]AVP: AVPR2 (inhibitor; GuideToPharmacology)
[3H]SR 121463A: AVPR2 (inhibitor; GuideToPharmacology)
D(CH2)5[D-ILE2,ILE4]AVP: AVPR2 (inhibitor; GuideToPharmacology)
D(CH2)5[D-ILE2,ILE4,TYR-NH29]AVP: AVPR2 (inhibitor; GuideToPharmacology)
[125I]D(CH2)5[D-TYR(ET)2,ILE4,TYR-NH29]AVP: AVPR2 (inhibitor; GuideToPharmacology)
[125I]D(CH2)5[D-TYR(ET)2,VAL4,TYR-NH29]AVP: AVPR2 (inhibitor; GuideToPharmacology)
D(CH2)5[D-TYR(ET)2,VAL4,TYR-NH29]AVP: AVPR2 (inhibitor; GuideToPharmacology); AVPR1A (inhibitor; GuideToPharmacology)
RWJ-351647: AVPR2 (inhibitor; GuideToPharmacology); AVPR1A (inhibitor; GuideToPharmacology)
[PHAA1,D-TYR(ET)2,VAL4,LYS6,TYR-NH28,DES-GLY9]AVP: AVPR2 (inhibitor; GuideToPharmacology); AVPR1A (inhibitor; GuideToPharmacology); AVPR1B (inhibitor; GuideToPharmacology)
YM 471: AVPR2 (inhibitor; GuideToPharmacology); AVPR1A (inhibitor; GuideToPharmacology); AVPR1B (inhibitor; GuideToPharmacology)
D[PEN1,TYR(ME)2]AVP: AVPR2 (inhibitor; GuideToPharmacology); AVPR1A (inhibitor; GuideToPharmacology); AVPR1B (inhibitor; GuideToPharmacology)
OPC-21268: AVPR2 (inhibitor; GuideToPharmacology); AVPR1A (inhibitor; GuideToPharmacology); OXTR (inhibitor; GuideToPharmacology)
OH-LVA: AVPR2 (inhibitor; GuideToPharmacology); AVPR1B (inhibitor; GuideToPharmacology); AVPR1A (inhibitor; GuideToPharmacology)
[PHAA1,D-TYR2,VAL4,ARG6,ARG-NH29]AVP: AVPR2 (inhibitor; GuideToPharmacology); AVPR1B (inhibitor; GuideToPharmacology); AVPR1A (inhibitor; GuideToPharmacology)
D(CH2)5[TYR(ME)2,THR4]OVT: AVPR2 (inhibitor; GuideToPharmacology); AVPR1B (inhibitor; GuideToPharmacology); AVPR1A (inhibitor; GuideToPharmacology)
